Organism: Mus musculus
Source: Gene Ontology annotations
Aspect: molecular function
Evidence codes: EXP inferred from experiment; IEA electronic annotation; ISO sequence orthology

Genes annotated directly (1):
- Il4i1 (interleukin 4 induced 1): enables, EXP PMID:15383589; IEA; ISO

GO term: L-phenylalaine oxidase activity
Catalysis of the reaction: H2O + L-phenylalanine + O2 = 3-phenylpyruvate + H2O2 + NH4+.
Identifier: GO:0106329
Parent terms: is a L-amino-acid oxidase activity
